GO term: adenosylhomocysteinase activity
Species: Saccharomyces cerevisiae S288C
Database: Gene Ontology annotations
Description: Catalysis of the reaction: S-adenosyl-L-homocysteine + H2O = adenosine + L-homocysteine.
Identifier: GO:0004013
Parent terms: is a hydrolase activity, acting on carbon-sulfur bonds
Aspect: molecular function
Evidence codes: IBA biological aspect of ancestor; IEA electronic annotation; IMP mutant phenotype; RCA reviewed computational analysis

Genes annotated directly (1):
- SAH1 (adenosylhomocysteinase): enables, IMP PMID:18591246; IEA; IBA; RCA (part of L-methionine cycle; occurs in cytosol; has input water; has input S-adenosyl-L-homocysteine zwitterion; has output adenosine)
